# subepithelial membrane, large intestine

Organism: Homo sapiens
Source: Human Reference Atlas ASCT+B tables
Organ: large intestine
References: PMID:2618659; https://doi.org/10.1111/j.1440-1827.1989.tb02421.x; PMID:12969318; https://doi.org/10.1034/j.1600-065x.2003.00072.x

Gene markers (1):
ACTA1

Protein markers (1):
- ACTA1 (actin alpha 1, skeletal muscle)

Located in: lamina propria
